# mmu-miR-7036b-5p

Organism: Mus musculus
Source: DIANA-TarBase v9

Targets supported by HITS-CLIP (1):
Larp4b
